Organism: Danio rerio
Source: Gene Ontology annotations
Aspect: biological process
Evidence codes: IEA electronic annotation

Genes annotated directly (2):
- mt-nd4 (NADH dehydrogenase 4, mitochondrial): involved in, IEA
- mt-nd5 (NADH dehydrogenase 5, mitochondrial): involved in, IEA

Further genes annotated to more specific terms (29):
- sdha (succinate dehydrogenase complex, subunit A, flavoprotein (Fp))
- mt-co3 (cytochrome c oxidase III, mitochondrial)
- cox4i1l (cytochrome c oxidase subunit 4I1, like)
- uqcrq (ubiquinol-cytochrome c reductase, complex III subunit VII)
- ndufs8b (NADH:ubiquinone oxidoreductase core subunit S8b)
- uqcr10 (ubiquinol-cytochrome c reductase, complex III subunit X)
- cox7a2b (cytochrome c oxidase subunit 7A2b)
- cycsb (cytochrome c, somatic b)
- cox8a (cytochrome c oxidase subunit 8A)
- uqcc3 (ubiquinol-cytochrome c reductase complex assembly factor 3)
- cox5bb (cytochrome c oxidase subunit 5Bb)
- sdhda (succinate dehydrogenase complex, subunit D, integral membrane protein a)
- ndufs2 (NADH:ubiquinone oxidoreductase core subunit S2)
- mt-nd3 (NADH dehydrogenase 3, mitochondrial)
- si:dkey-85n7.8 (si:dkey-85n7.8)
- mt-nd1 (NADH dehydrogenase 1, mitochondrial)
- si:ch211-226l4.6 (si:ch211-226l4.6)
- sdhdb (succinate dehydrogenase complex, subunit D, integral membrane protein b)
- cox6c (cytochrome c oxidase subunit 6C)
- mt-nd2 (NADH dehydrogenase 2, mitochondrial)
- cox7a1 (cytochrome c oxidase subunit 7A1)
- ndufv3 (NADH:ubiquinone oxidoreductase subunit V3)
- cox8b (cytochrome c oxidase subunit 8B)
- cox5ab (cytochrome c oxidase subunit 5Ab)
- uqcr11 (ubiquinol-cytochrome c reductase, complex III subunit XI)
- cox7a2l (cytochrome c oxidase subunit 7A2 like)
- sdhc (succinate dehydrogenase complex, subunit C, integral membrane protein)
- sdhaf2 (succinate dehydrogenase complex assembly factor 2)
- sdhb (succinate dehydrogenase complex, subunit B, iron sulfur (Ip))

GO term: ATP synthesis coupled electron transport
The transfer of electrons through a series of electron donors and acceptors, generating energy that is ultimately used for synthesis of ATP.
Identifier: GO:0042773
Parent terms: is a respiratory electron transport chain; part of oxidative phosphorylation
Child terms with annotated genes: mitochondrial ATP synthesis coupled electron transport (31)
